Organism: Schizosaccharomyces pombe
Source: PomBase single-locus phenotype annotations

Genes whose perturbation gives this phenotype (2):
- cds1 (replication checkpoint kinase cds1): cds1delta (deletion, Chromatin immunoprecipitation experiment) PMID:22682245
- dna2 (DNA replication endonuclease-helicase Dna2): dna2-S219A (amino_acid_mutation, Not assayed or wild type, Chromatin immunoprecipitation experiment) PMID:22682245

Phenotype: decreased protein localization to chromatin at replication forks during cellular response to hydroxyurea
A cell phenotype observed in the vegetative growth phase of the life cycle in which the localization of a protein to chromatin at replication forks is decreased during a cellular response to hydroxyurea.
Identifier: FYPO:0003068
Synonyms: decreased protein localisation to chromatin at replication forks during cellular response to hydroxyurea; decreased protein localization to chromatin at replication forks during cellular response to HU; decreased protein localization to chromatin at replication forks during cellular response to hydroxyurea during vegetative growth; reduced protein localization to chromatin at replication forks during cellular response to hydroxyurea
Parent terms: is a decreased protein localization to chromatin during vegetative growth
